GO term: phenylethanolamine N-methyltransferase activity
Species: Gallus gallus
Database: Gene Ontology annotations
Description: Catalysis of the reaction: S-adenosyl-L-methionine + phenylethanolamine = S-adenosyl-L-homocysteine + N-methylphenylethanolamine.
Identifier: GO:0004603
Parent terms: is a N-methyltransferase activity; is a S-adenosylmethionine-dependent methyltransferase activity
Aspect: molecular function
Evidence codes: IBA biological aspect of ancestor; IEA electronic annotation

Genes annotated directly (1):
- PNMT (phenylethanolamine N-methyltransferase): enables, IBA; IEA
